ATPase binding
Danio rerio, Gene Ontology annotations

Binding to an ATPase, any enzyme that catalyzes the hydrolysis of ATP.

Identifier: GO:0051117
Parent terms: is a enzyme binding
Aspect: molecular function
Evidence codes: IBA biological aspect of ancestor; ISS sequence or structural similarity

Genes annotated directly (2):
- atp5if1a (ATP synthase inhibitory factor subunit 1a): enables, ISS; IBA
- atp5if1b (ATP synthase inhibitory factor subunit 1b): enables, ISS; IBA

Genes annotated directly: enables, IBA (5):
- atp6v0a2a (ATPase H+ transporting V0 subunit a2a)
- tcirg1a (T cell immune regulator 1, ATPase H+ transporting V0 subunit a3a)
- atp6v0a1a (ATPase H+ transporting V0 subunit a1a)
- si:ch73-173p19.2 (si:ch73-173p19.2)
- atp6v0a1b (ATPase H+ transporting V0 subunit a1b)
